Organism: Homo sapiens
Source: Harmonizome dataset GO Cellular Component Annotations 2025
Set type: cellular component
Association: gene-cellular component associations from curated gene annotations
Measurement: association by literature curation

Genes (13):
- RUVBL1 (RuvB like AAA ATPase 1)
- BRD8 (bromodomain containing 8)
- SRCAP (Snf2 related CREBBP activator protein)
- TRRAP (transformation/transcription domain associated protein)
- KAT5 (lysine acetyltransferase 5)
- DMAP1 (DNA methyltransferase 1 associated protein 1)
- ZNHIT1 (zinc finger HIT-type containing 1)
- ANP32E (acidic nuclear phosphoprotein 32 family member E)
- EP400 (E1A binding protein p400)
- ING3 (inhibitor of growth family member 3)
- CFDP1 (chromatin remodeling protein CFDP1)
- ACTR6 (actin related protein 6)
- RUVBL2 (RuvB like AAA ATPase 2)

Gene set: Swr1 complex
A multisubunit protein complex that is involved in chromatin remodeling. It is required for the incorporation of the histone variant H2AZ into chromatin. In S. cerevisiae, the complex contains Swr1p, a Swi2/Snf2-related ATPase, and 12 additional subunits. (Gene Ontology, GO_0000812)
Link: http://amigo.geneontology.org/amigo/term/GO:0000812
